Set: Denys-Drash syndrome
Species: Homo sapiens
Database: Enrichr library Rare Diseases AutoRIF ARCHS4 Predictions
Set type: genes associated with a disease
Resource: https://amp.pharm.mssm.edu/geneshot/

Genes (200):
A2M ABL1 ACIN1 ACSS3 ACTN4 ADAMTS2 ADCY6 ADGRA2 AFDN AFF4 AJUBA AMOTL1 ANKRD52 ARHGAP35 ARHGEF12 ARHGEF17 ASAP3 ATN1 ATRN BAG6 BCAR1 BMP1 BPNT2 C1R C1S
C4A C4B CALD1 CDC42BPB CDC42EP1 CFI CGNL1 CHPF CHST3 CKAP4 CNOT12 COBLL1 COL12A1 COL16A1 COL18A1 COL1A1 COL27A1 COL3A1 COL4A2 COL5A2 CREB3L2 CTNNA1 CTNND1 DAB2IP DAG1
DENND2B DLG5 DOCK1 DSP DVL3 EFEMP2 EHD2 EIF4G1 EMILIN1 EPAS1 EPB41L2 EPHB4 EPS8L2 ERF EVC EXT1 F11 F2 FAT1 FBN1 FERMT2 FGFR1 FGFR4 FKBP10 FKBP9
FLNB FN1 FNDC3B FOXP4 FSTL1 GALNT2 GANAB GCN1 GNG12 GPC1 GTF3C1 H6PD HDLBP HEG1 HNF4A HS2ST1 HUWE1 INPPL1 IPO7 IRS1 ITGB5 ITIH3 KANK2 KDELR1 KIF13A
KIF1C KIRREL1 LAMB1 LAMB2 LAMC1 LARP1 LGR4 LMAN1 LRP1 LRP5 LRP6 LTBP3 MEGF8 MLEC MMP15 MRC2 MST1 MST1L MXRA7 MXRA8 MYH10 MYO1B MYO1C MYO1D NAV2
NCKAP1 NCOR2 NDST1 NEO1 NFATC4 NFE2L1 NID1 NOMO1 NOMO2 NOTCH3 OBSL1 OSMR PALLD PARVA PCOLCE PLCG1 PLOD1 PLOD2 PLXNB1 PLXNB2 PTK7 PTPN21 PTPRK PTPRM PXDN
RAB11FIP5 RAB17 RAD23B RP11-958N24.1 RRBP1 RYK SCARB1 SEC61A1 SELENON SEMA4G SEPTIN10 SERPINA5 SERPINF1 SERPINF2 SERPINH1 SH3BP4 SH3D19 SH3PXD2A SH3PXD2B SLC12A4 SLC39A14 SLC39A7 SLC4A2 SMARCA1 SNX33
SPTBN1 SUPT6H SURF4 SYDE1 TANC1 TBC1D16 TEAD1 TEAD3 TGFBR3 TIMP2 TJP1 TM9SF3 TNS2 TRAM2 TRIO TRRAP TSPAN9 TTYH3 UBFD1 UBR4 VASN WWC2 YAP1 ZC3H7B ZCCHC14
